Gene set: EP300 MEL cell line mm9
Species: Mus musculus
Database: Enrichr library ENCODE TF ChIP-seq 2015
Set type: target genes near binding peaks of a transcription factor in ChIP experiments
Resource: http://genome.ucsc.edu/ENCODE/downloads.html

Genes (2000):
Ptdss2, Gja6, BC021767, Mea1, Fem1al, Prr15l, Acbd3, Tango2, Dstn, Erv3, Casp3, Sapcd1, Pskh1, 4933416M07Rik, Tnfsf9, Ypel5, Tnks, Epb41, Prrc2a, Grk5, Tlcd5, Usp2, Vav1, Plagl2, Crebrf,
Wipf1, Zzef1, Bloc1s5, Gm15471, Fam89b, 5730405O15Rik, Artn, Slc37a2, Mir132, Mir509, Moap1, Stag1, Ago1, Abcc5, Cpa1, Mmaa, Dbn1, Gskip, Rnase6, Golt1b, Tspyl3, Nt5c3, Man2b1, Zfp13, Bloc1s2,
Parl, Nrros, Psmb8, Tcf12, Mvb12b, Twf2, Pdia2, AB124611, Fgf1, Izumo4, Hid1, Prdx3, Clns1a, Gm10658, Setd1b, Cmtm5, Mppe1, Or5aq7, Slc43a3, Ap1ar, Rbp2, Spns3, Vmn2r95, Mfsd6, Leprot,
Klhdc8b, Paqr7, Syk, Glyatl3, Fbp2, Hspb9, Aifm2, Prg3, Tcp11, Tnf, Ubxn2b, Gstp2, Acin1, Irf2, Jpt2, Skil, Med7, Ypel4, 9130008F23Rik, Tspan8, Ube2f, Trafd1, Cbs, Cyb5d1, Gm10390, Cabin1,
Shoc2, Asb17, Vsir, Patl1, Slc22a13b, Emp3, Ddit3, Srr, Armc8, Sec14l2, Pigv, F630111L10Rik, Bicral, Rab26, Arhgap33, Tfeb, Rbbp7, Gramd4, Lrrc14, Dnajc13, Siglech, Tmt1a, B3gnt3, Sowaha, Tec,
Fbxo11, Adgre5, Kat2b, Herc1, Nemp1, Atp6v0c-ps2, Gm7616, Mtmr6, Cd47, Cyp17a1, Brd2, Ypel2, Asb1, Mir22, Slc6a9, Xkrx, Selplg, Pitpnc1, Reps2, Acot7, Prokr1, Myl12a, Cryba4, Lrrc39, Rgs11,
Spmap2, Ap1m2, Gm4251, P2rx7, Cks2, Septin1, BC049762, Zfp185, Kctd20, Il31ra, Paip2, Slc30a2, Vim, Trim10, Icam4, 5730460C07Rik, Cln8, Spaca6, Misfa, Grtp1, Agfg2, Stk40, Bckdk, Irf9, Nxf1,
Bltp3a, Zmym3, Slc37a1, Or6k2, Trim16, Dcaf7, Tal1, Naa38, Ssbp2, Ebna1bp2, Or6c206, Pi16, Bclaf1, Pigq, Spart, Cep43, Itpk1, Tert, Vti1b, Nox1, Uckl1os, Rasal1, Ino80c, Abca3, Kcnk5,
Cd44, Ring1, Ttc12, Ramp1, S1pr1, Zfp28, Ankrd48, Slc35c1, Pdlim7, Mylip, Atp6v0c, Zfp54, Camsap2, Kidins220, Wdr81, Ppox, Sptssa, Bpnt2, Or10j3b, Kif3b, Ahsg, I730030J21Rik, AI837181, Vegfa, Hmbox1,
Catsperd, Mob1a, BC051226, Ppp1r21, Ccdc39, B3galt2, 4932416K20Rik, Atp6v1g2, Nedd4, Nrgn, Ppm1a, Lefty1, Laptm5, Enpp4, Spast, Nrm, Rab4a, Ptpn7, Rabggta, Tmprss12, Usp15, Slc18a2, Nprl3, Plekhs1, Dnaja4,
Aqp9, 9030204H09Rik, Per1, Tedc2, C030034I22Rik, Lonp1, Zfand3, E2f1, Mzt1, Rabep2, Sft2d2, Gm21953, Il9r, Icam5, Nos3, Inka1, Ate1, Entrep3, Rap2b, Nme4, Eif5b, Rhog, Micos10, Gm4262, Cebpe,
Ogfrl1, Tapbp, Clec4e, LOC666331, Ddost, Hbb-bh1, Or1aa2, Sgcg, Ccne2, Aff4, Pank4, Fgf2, Ranbp9, Txnrd2, Slc37a3, Dennd1c, Rasa3, Hic1, Plekha4, Cd200r3, Pno1, Nosip, Mllt3, Cap2, Tfr2,
Rab5a, Dnajb11, Purg, Psg16, Gm10432, 4933440J02Rik, Eaf1, Slfn10, Pigu, Ppp1r37, AI427809, Nat9, Nadk2, Idnk, Rpl26, Ddx47, Jph4, Pde4dip, Ccs, Agr2, Slc25a38, Btc, Sucnr1, Redrum, Tfe3,
Pgk1, Rabgap1l, Arpc2, Defb8, Fis1, Ripply3, Btg2, Ndufa9, Prkd3, Dsc2, Nhlrc4, Ndel1, Slc35a3, Mafa, Rabgef1, Phf13, Riiad1, Lpin2, Rad23a, 9530027J09Rik, Smim5, Isca1, Zfp229, SIGLEC5, Mef2a,
Abcc4, Fam241a, Rnf128, Fadd, Samsn1, Zfp1, Chd1, Zbtb7b, Fads3, Grm4, Zpr1, Dbp, Mir1900, Cited4, 0610040F04Rik, Nucb1, Slc16a14, Mrps34, Srsf7, Vapa, AI464131, Clic1, Ccrl2, Slc22a4, Fnd3c2,
Hbb-b1, Disp2, Dbx2, Lgr5, Tmem95, Gm11747, Chd8, Slc38a12, Tcf23, Gm6416, Tnfaip8l1, F2, Tab3, Nme3, Rec8, Pttg1ip, Mir503hg, Ankrd12, Igfbp4, Rcor1, Mkln1os, Rgs18, Zfp3, Tmc6, Uba52,
4930413F20Rik, Trim25, Serinc3, Pkd1l2, Gpr174, Mbd6, Stc2, Papolg, Chn1os3, Rassf1, Cyp4b1-ps2, Mbd2, Slc52a3, Slc7a5, Zfp652, Nr5a2, Ssx2ip, Mapk9, Asap1, Sfmbt1, Pilrb1, Slc25a43, Pdc, Pilra, Rffl,
Arhgef33, Ddah2, Triap1, Oasl2, Airn, Lyn, S1pr5, Ptpa, Smg5, Rnps1, Prkce, Rhag, Dmac2l, E130215H24Rik, Cenpa, Kdm1a, Mir3109, Sell, Macir, Bmpr1a, Picalm, Pdcd2, Slc22a23, Stx2, Tasl,
Kbtbd8, Exoc7, Map3k14, Speer4f1, Igfbp6, Tspan32, Hadh, Lgals1, Ormdl3, Dhx58, Cbl, Smpd1, Slc17a4, Dctpp1, Or51b6, Cldn13, Gypc, 1810064F22Rik, Stat5b, Trerf1, Rnf186, Ifitm7, Usp18, Slfn2, Mcpt2,
Tab1, Cdc6, Adam21, Sucla2, Tspo2, Pkd2l2, Tifa, Ftdc2, Tnfaip3, Snca, Dkkl1, Cpne7, Spryd4, Myef2, Acot6, Zdhhc9, Slc25a51, Xpo5, Pde6a, Commd7, L2hgdh, Pom121, Slc22a20, Knstrn, Orc2,
Zfpm1, Zfp385a, Tbc1d15, Hmbs, Ccdc30, 6530402F18Rik, Alpk3, Plin3, Mgat1, Pkd1l3, Stim1, Il3ra, Caprin1, Gal3st2b, Prrc1, Mir222, Grk2, Atg101, Marchf5, Stk32a, Cyb5r3, Rgs14, Lysmd1, Amz2, Mir27a,
Rasgrp2, Jak2, B230206H07Rik, Isg15, Adcy6, Csf2, C1galt1, Comtd1, Plcl2, Cdr2l, Nomo1, Tbc1d25, Smu1, Gng13, Or2ab1, Zbtb9, Glrx5, Mirlet7f-2, Nfe2l2, Mettl3, Pbx2, 3300005D01Rik, Med4, Tbl3, Susd6,
S100a4, Mns1, Ankrd33b, Mir3074-2, Mrgpre, Atp7b, Bhlhe40, Smyd1, Degs1l, Gas2l1, Pou2f1, Or1o3, Ergic1, Asb17os, Pdcd4, Pdgfb, Cd151, Mmgt2, Sack1g, Zfp275, Osm, Mir223hg, Pglyrp2, 2410004B18Rik, Hemgn,
Rmc1, Gm16675, Wbp2, Ccl9, Il13, Jmy, 4930581F22Rik, Baz2b, Cntn6, Rasgef1c, Capn2, Ccr1, Ncor1, Entrep1, Tekt3, Vcl, Stn1, Tef, 4930543E12Rik, Sptb, Lgals3, Sik1, Txn2, Fam131b, Flt3l,
Rftn1, Milr1, Borcs7, Atf3, Klf13, Bsdc1, Eci2, Dctn5, Ppp2r1b, Cd164l2, Cd248, Aftph, Rchy1, Tmem278, Fth1, Atg2a, Or5m3b, Nab1, B3galt4, Hnrnpab, Nkiras2, Dnaja3, Bcap31, Dctn6, Pofut1,
Cenatac, Zbtb42, Cdc42ep1, Orai3, Fcer1a, Tap1, Pdk1, Klra5, Mbtps2, Mbnl2, Lrrc75a, Nrap, Glud1, Gm5901, Mir125a, Mgst2, Pip5k1b, Man2a2, Itgb2, Pdzd7, St3gal2, Gm4278, Nkapl, Fance, Neat1,
Ppbp, Lgals9, Etohd2, Cox6c, Grap2, Clec12a, Lamc1, Comt, Ctbp1, Tap2, S100z, Hspa4l, Klra1, Fcgr1, Prr3, Itm2b, Rgcc, Gm14634, Tmem131l, Tmod1, Tbl1xr1, Mgat4b, Cdc42ep3, Zbtb12, Lix1,
Smg6, Cpeb2, Arhgap17, Mrps6, Or2y3, Slc35e2, Adrm1, Asic4, Wnk4, Abcb6, Fpr1, Rpp25, Plxnb3, Nup160, Dnajc5g, Med11, Trim32, Mmd, Spaca3, Rac2, A930024E05Rik, H2-DMa, 6330418K02Rik, Flna, Sec14l1,
Ntn3, Akna, Nupr1, Shank3, Terc, Gm20337, Thy1, Pde4a, Fetub, Bcl2l15, Ppp1r36, 1700012D01Rik, Snrpd3, Nin, Pithd1, Gm5547, Hmgxb3, Mrpl52, Cdc42ep2, Spta1, Vegfb, Nsmce4a, Ublcp1, Atg2b, Ss18l2,
Abca2, Mboat1, Zdhhc14, Slc26a11, Faah, 5730416F02Rik, Mrpl23, Sh3kbp1, Fhdc1, Slc16a10, Cs, Hif3a, Irgm1, Osbpl2, Fam234a, Ano10, Lrrc2, Gm10640, Arl6ip1, Ephx2, Ciao2a, Fgfrl1, Tead2, Prmt6, Ifrd2,
Cyb5d2, Itga4, Bex6, 2210416O15Rik, Ltbp1, Acss1, Art4, Cox6a1, Psme3, Rars1, Fbxo16, Phospho1, Ermap, Phldb1, Tmem88, Eln, Ctla2a, Rasd1, Eno2, Ache, Tlnrd1, Hdac7, Upp1, Spa17, Tespa1,
Med14, 2900060B14Rik, Eif4ebp1, Prdm10, Dhx57, Cep70, Uhmk1, Esp6, Zfp808, Cldn6, Padi3, 9330162B11Rik, Pla2g4c, Resf1, A930018P22Rik, Tsen15, AI467606, Ier3, Zfp119a, Scrt1, Nr2f1, Gm5420, P2rx1, Pycr2, Mir200c,
Tbrg4, Pnn, Irf2bpl, E230016K23Rik, Clec4d, Ptger4, Stamos, A3galt2, Sh3glb1, Arrb1, Gpx1, Stx11, Plekha2, Nutf2-ps1, Pln, Hcfc1, Arl14ep, Gm15850, Map3k20, Pex11a, Tln1, Slc30a9, 4933405E24Rik, Lipa, Il4,
Usb1, Mir98, Capn1, Cers2, Spata25, Hivep1, Arhgap30, Plekha6, Trp53cor1, Mir191, Samd1, Snai2, Lrrc8d, Cpeb3, Wrn, Slc2a3, E4f1, Slc17a5, Tbl1x, Mocs1, 0610039K10Rik, Uap1, Malat1, 4930578N18Rik, Cyp4f18,
Tmem86b, Asxl1, Utp18, Snap23, Zfp655, Nfe2, Ybx3, Cpt1a, Ccdc71, Mfsd2b, Itga2b, C4bp-ps1, Dnaaf11, Dapp1, Pheta2, Rem2, Slc43a2, Grm6, Dhx16, Ssbp3, Btnl10, Gm15880, Jak1, Ccnd3, Fbxw4,
Cul9, 4930520O04Rik, Smad5, Sike1, Kat6b, Bid, Gm2061, a, Alox5, Gm16973, Cdc42ep4, Dhrs7, Ak8, Smap1, Mob3c, Tinagl1, Cand2, Slfn14, Inafm1, Fam117b, Ppp4r3a, Ccr3, Atrx, Sult6b2, Acod1,
Ccar2, Mtag2, B4galt7, Mob3a, Sofu1, Pla2g3, Zfp316, Ptbp3, Dhdh, Myh10, Gtpbp2, Lalba, Sgip1, Gal3st2c, Adam17, Ammecr1, Ptpre, Akap7, Cfap57, Nop53, Arrb2, Snx30, E2f2, Creb3, Eme2,
5430405H02Rik, Pwwp3a, Srbd1, Rab5b, Sgca, Clec4n, Cblif, Ppp2r2a, Cmas, Dgkq, Arhgdig, Gnat2, Septin4, Art1, Zfp217, Gfod1, Trim15, Smim3, Oaf, Tspan5, Vmn2r98, Mir486, Stau1, Slc39a11, Fmr1os,
Rexo2, Steap3, Ccdc63, Dmwd, Bri3bp, Tprg1l, Cenph, Ndst2, Gm11110, Taco1, Hyal3, Mir221, Tnrc6c, Xrn2, Tbc1d5, Rab18, Fbxo3, Klhl22, 4933431E20Rik, Capza2, STXBP3A, Ppcdc, Yy1, Hyls1, Slc7a11,
Tmc8, Wincr1, Mob1b, 5730403I07Rik, Cmtr1, Dock10, Amfr, Ldlrad1, Tnip3, Pnp, Arhgap12, Isg20, Pde6b, Tnfrsf17, Sh2b3, Klhl15, 1700007J10Rik, Psmb11, Pinx1, Lrrc66, Star, Hnrnpll, T, Ahcyl1, Gba2,
Arhgdib, Carmil3, Dock11, Aff1, Tmem144, Glo1, Pram1, Dock7, Coq5, Acer3, Josd1, Atl2, Atp2b4, Spdya, Ehbp1l1, Ugt1a6a, Zcchc12, Trim12c, Gm15417, Hyal2, Nudt19, Fam234b, Nol4l, Pgam2, Gm15441,
Cib1, Lgals3bp, Sptbn1, Trim39, Ppy, Zbtb37, Gm6524, Cebpz, Hbb-b2, Sh3gl1, Il1r2, A930019D19Rik, Washc1, Clca2, Pkhd1l1, Ube2frt, Ube2l6, Hmg20b, Rsu1, Mlip, Hbb-y, Dennd4a, Tomm20l, G6pc3, Gemin8,
Rsrp1, Ankra2, Gpatch2l, Paics, Snupn, 1700125G22Rik, Gadd45g, Ticam1, Phgr1, Tut7, Hmgb2, Baz1a, Treml1, Gm10804, Itga5, Pear1, Def6, Klhl6, Tmem217, Gnl1, Scnm1, D730005E14Rik, Ppp1r15a, D17H6S53E, Adamts10,
Lst1, Map2k4, Cnot6l, Spink4, Dok2, Unkl, Pank2, Arhgef1, Bmerb1, Zfp346, AI747448, Mir3107, Rhd, Cmtm6, Zfp395, Lclat1, Mirt1, Nfkbil1, Gm14164, Rasgrp4, Adgre4, Plpp1, Parp16, Akap8l, Mier3,
Pfn2, Pwwp2b, Klhdc3, Map1lc3b, 4930417O22Rik, Ces2g, Hnf4aos, Cdr2, Emc9, Abhd5, Fmr1, Psmb9, Ripor1, Kansl1l, Prkca, Erf, Esd, Gm17801, Dusp3, Selenbp1, Prdx2, Ilrun, Ddx3x, Surf4, Stard10,
Mt1, Polr1h, Or5w16, Pacc1, Inhca, Ms4a2, Fermt3, Ppt2, Angptl4, Bsg, Tspyl1, Mir99b, Nherf1, Trim58, Ppfia3, Morn2, Srsf5, Nt5dc3, Ehf, Vstm5, Smap2, AA986860, Selenoi, Kat6a, 2310010J17Rik,
Evi5, Cd3g, Hmga1, Tbc1d24, Itgb3, Pros1, Rab5if, Hcfc2, Serac1, Ftl1, Mroh1, Diablo, Ccr2, Stoml3, Ccdc9b, Gip, Rpe, Pfn3, 4932435O22Rik, Rrad, Ibtk, Slc22a8, Vmn2r93, Fech, F930017D23Rik,
Pik3r6, Nxt2, Irgq, Mir23a, 1700034J05Rik, Zfp36l2, Tnfrsf12a, Nek9, Bltp2, Fbxl17, Ninl, Oas3, Slc34a3, H1f8, Daam1, Ppp1r8, Plgrkt, D130017N08Rik, Ocrl, Mapk6, Rbm5, Hoxc9, Psmf1, Depdc1b, Rom1,
Gm15328, St3gal4, Nfam1, Mir5123, Rnasel, Ca12, Gfpt1, Crebzf, Thap6, Apobec3, Smim13, Tshz1, Sp4, Actl11, Gps2, Zfp945, 9230112J17Rik, Fez2, Rab11a, Acyp1, Gm1965, Ptgr3, Msh5, Plvap, Nwd1,
Msi2, Dohh, Ccdc120, Gnai3, Camta1, Macroh2a3, Mrps28, Spire2, Ppm1k, Pdpk1, Gm16982, Zfp69, Gm10433, Plet1, Cpa3, Golga7b, Mon1a, Or13c25, Ifi47, Fbxo43, E230016M11Rik, Pcnx2, Gpr146, Snord69, Abcd1,
Fchsd1, Senp1, Itpr3, Cnr2, Ccl2, Mbp, Ly6g6f, Csf2rb, Phka2, Ptprs, Efcab8, Msl1, Pak6, Appl2, Hectd3, D330041H03Rik, Gm7244, Pkm, Sgsh, Mir5114, Gnai2, Abhd2, Morrbid, Nherf4, Gp9,
Lyl1, Slfn5, Cd180, 4933433G15Rik, Csk, Rai1, Snord19, Vps37b, Erbb3, Ly6g5b, Dok3, Klf10, Fcf1, E330033B04Rik, Spi1, Usp33, Pex6, Naaa, Unc13d, Btbd8, Acp5, Nckipsd, Tbcel, Sesn2, Bambi,
Pfkm, Slc16a6, Gnl3l, Alg9, Sik3, Piwil4, Mbtd1, Map4k3, Acot2, Fam227a, Aifm1, Rap2c, Trnp1, Tfb1m, Foxh1, Pnpo, Tbccd1, Dyrk3, Megf9, Cd200r4, Srebf1, Add1, Syne3, Zfyve27, Gdf9, Kif23,
Mst1r, Odf4, Tubb5, Gm21586, A930017M01Rik, Ube2o, Tmem135, Parvb, Vamp8, Rbm48, Atp2c1, Tent5d, Nxpe2, Mir24-2, Ntn4, Stag2, Bcat2, Havcr2, Ermp1, Lad1, Stom, Dntt, Traf5, Gp1ba, Qsox1,
Csgalnact2, Fam169a, Mir219a-1, 1700123O20Rik, Nsmaf, Zbtb39, Abcb4, Mrps23, Fn3k, Gmeb1, Tceanc, Gm19619, Maz, Wdr93, Gmfb, P2ry6, Adam30, Or52d1, Mturn, Zscan10, Tent5a, Ehd3, Cimap1c, Gm4827, Pck2,
Ppard, Arhgef40, 0610031O16Rik, Cst7, Stkld1, Lrrc1, 1700072O05Rik, Dmap1, Zfp40, AW011738, Ints9, Nfya, Il17ra, 1700122O11Rik, Gm2a, 6530411M01Rik, Gkn3, Tmem64, Apoc1, Lrrn4, Gfap, Sptbn4, Scyl2, H2-DMb2, Tatdn2,
Fbxw7, Lars1, Enpp5, Slc25a21, Lpcat2, Ddx11, Slc22a3, Fgf21, Zfp512b, Lyset, Gpsm3, Hycc1, Eml3, Gata1, Cask, Slc48a1, Snd1, Tmem14c, Mir212, Fbxo40, Neurl3, Ntmt1, 1600010M07Rik, Xpo7, Ube2i,
Snai1, Spn, Clk4, 6030498E09Rik, Man2a1, Anxa2, Prss50, Tmem120b, NAT6, Ube2r2, Prelid2, Slc12a6, Krtap22-2, Slc46a1, Arap3, Slc4a1, Ptprv, 1700001D01Rik, Myct1, Gria4, H3c13, Apeh, Clca1, Cfhr1, Spon2,
Cuta, Plekhg3, Cldn34c1, Mir425, Tubb3, Kif21b, Slc5a3, Ccl27a, Ptk2b, Ap1s3, Tldc2, Srsf3, A330102I10Rik, Ankrd55, Naga, Zbtb18, Polr1has, Mc1r, Gucd1, Lnpep, Or8b3b, Ttll12, Tagln2, Smco2, Sh3bgrl3,
Tgfb1, Sgf29, Mapk14, Il6, Tesmin, Calr, Uqcrq, BC048644, Scarb1, Igll1, Pex1, Cish, Kmt2a, Clec10a, Ugt1a6b, Drap1, Dus3l, Lct, Scd4, Mat2b, Vill, Slc25a42, Fuca1, Gm15708, Prkab1,
Cyp4x1, Gm1653, Il1bos, Cyren, Dnaaf10, Lrmda, Agpat5, Cd55b, Dusp12, Tmod3, Cep55, 4930557J02Rik, Inpp5f, Pf4, Plekhg5, Neurl1b, Prrt1, Ppp1r13b, Ackr1, Gm20257, Laptm4a, Rreb1, Slc12a4, Sertm2, Hmga2-ps1,
Clrn3, Ero1a, Recql, Atp6v0e, H2-T24, Arel1, Srpk1, Lbr, Crlf3, Slc26a1, Smtnl1, Dele1, Usp9x, Slc60a2-ps2, Mcph1, Dcaf1, Ptma, Tnik, Gclm, Hapln3, Kcne3, Cpa2, Slc29a1, Dipk2a, Ndufa1,
Hoxc6, Naip2, Arhgap45, 4930522O17Rik, Pcdh19, Mbnl1, Ppp2r5b, Fbxw5, Spty2d1, Tbx4, Frrs1, Pik3cb, Rnf41, Gm16287, Kel, Crisp1, Tmem164, Xylt1, Sdsl, Muc13, Popdc2, Lrig2, Atp6v0a1, Fxn, Stxbp1,
Gm11346, Gm4890, Or6a2, Dnajc10, Cela3b, Nucks1, Mir1933, Mettl6, Got1l1, Oprd1, C1s2, Lmo2, Mir101b, Fgr, Bmpr2, Abcg4, Nipal2, Tnfrsf8, Tfg, Pklr, 9330117O12Rik, Pgap6, Oard1, Gatc, Cfap263,
Gm614, Rngtt, Mmp27, C8g, Tmem150b, Fli1, Nutf2, Slc30a10, Trub1, Rybp, Eci3, Nlrx1, Sapcd2, Ankrd61, AV051173, Map3k1, Misfadt, Ndufaf7, Mark2, Allc, Bag1, Map3k6, Zfp319, Rwdd3, Sfxn3,
Tnk2os, Mycbp2, Tm9sf2, Foxn2, Gipc3, Nlrp4f, Cltc, Mirlet7e, Mllt1, Daxx, Slc6a3, Or6p1, Lgmn, A330035P11Rik, Cd53, Cby1, Slc11a2, Siae, Abcc6, Simc1, Plin2, Gtf2h5, Atp2a3, Gstm5, Zfp882,
Nmt2, Cep350, Septin8, Nxn, Mmp28, Banp, Proser2, 1700096J18Rik, Msh6, Zfp62, 6030468B19Rik, Lemd2, Gpd1, Aff3, Usp14, Gna13, Mical1, Txndc9, Zfp341, Xaf1, Gp5, Tcp11l2, Rasl11b, Gmppb, Gltpd2,
Acap1, Wdr13, Rab42, Dock8, Hfe, Epor, Gsdma3, Kctd11, 2210414B05Rik, Mir3103, Zfp207, Vmo1, Cox6a2, Lgals7, Icam2, 1700102H20Rik, Vars1, Stam, Ccdc186, Vegfd, Bora, Ccdc87, Tdrd9, Fam246a, Exoc2,
Pcyox1l, Nr4a2, Abcf2, Sart1, Ints6l, Slc38a5, Tlr6, Hdac5, Or52z1, Gpr83, Hsd17b8, Flot1, Ezr, Stx1a, 1700086O06Rik, A930009A15Rik, Tuba4a, Pml, C3ar1, Aqp3, Cd38, Ggnbp2, Gm7854, Zfp740, Ltb4r1,
Samd14, Smim1, Naaladl1, Akirin1, Calm2, Ppif, Gm5475, Mir695, Psg19, Itgb7, Gm15772, Dnajb3, Itm2a, Ywhaz, Cbfa2t3, Sde2, Nab2, Tarm1, Hhex, Unc119, Rela, Kat2a, Pgm2l1, Alg11, Trim56,
Cuedc1, Rassf3, Cndp2, Ppp1r10, Reep6, Aqp8, Aif1, Dcaf11, Sec11c, Mrps18b, Tlcd4, C330018D20Rik, Mtrf1l, Eif2ak1, Lamtor4, Ass1, Ltb, Heca, Hdc, C030037D09Rik, Sin3a, Adamts3, Sipa1, Gdpgp1, Gm16617, Pacsin1,
Zfp282, Tut4, Mkln1, Fnip1, Or9k2, D430041D05Rik, Actl9, Micall2, Slc43a1, Or7e176, Mrpl1, Csf2rb2, Iba57, Blvrb, Nlgn3, Tnfrsf14, Vangl2, Rgp1, Tnfaip2, Crk, Nav1, 5033406O09Rik, Supt16, Smad3, Gypa,
Trap1a, Rnf139, Pilrb2, Cd3d, I830077J02Rik, Ncam2, Or4e2, Mir5135, Ptprcap, Wapl, Ffar1, Msn, Ptpn13, Tars1, 1700025G04Rik, Bcl2l13, Slc40a1, Mir22hg, Abhd16a, B9d2, Arhgap4, Trpv2, Cul7, F2r, Atat1,
L1cam, Wdr44, Il5ra, Zyx, Rnf113a1, Irf2bp2, Zbtb5, Clca4c-ps, Ddx3y, Hmga1b, Zzz3, Rab25, Rnaseh2a, Golga3, Ripply1, Adgrf3, Ptgs1, Cpox, Rmdn3, Mtfr1l, Kcnq1, Hk1os, Manbal, Mlana, Dvl2,
Pes1, Gfi1b, Plscr2, Zbtb14, Pxylp1, Cfp, Gm6607, D130020L05Rik, 4930426L09Rik, Mrpl53, Rara, Lypla2, Zfp652os, Kdm6b, 1110028F11Rik, Chmp1b2, BC003965, Mir141, Cd226, Prdx1, Gm8363, Epb42, 4930444M15Rik, Ctps2, Utp15,
Ahsa2, Grk6, D030056L22Rik, Sms, Nfkbie, Treml2, Tomm6os, Rcsd1, Utrn, 4931420L22Rik, Rsad1, Pip4k2a, Degs1, Prrg2, Cela1, Scaf8, Gm16894, Rictor, Wipi1, Klf1, Arid1b, Lcp2, Xbp1, Kdm2b, Plxnc1,
D330050I16Rik, Msmb, Tmem232, Ndufaf3, 1700020M21Rik, Mpzl2, Vcf2, Idua, Ctse, Mmp17, Rab19, Rcn1, Gse1, Atp8a1, Tomm6, Ppp1r18, Tcp11l1, Acat3, Camkv, Chct1, Urod, Ca1, Limd2, Tex19.2, Zc3h13,
Palb2, Higd1a, Rsph1, Rragd, Pum1, Zfp541, Derl1, Madd, Aox1, Ppat, Mir1894, Ahctf1, Mdc1, Arsg, Sphk1, Chmp5, Zfp106, Dusp1, Apoc3, Cat, Pik3r1, Fut7, Nxpe5, Gna15, Inmt,
Phlda3, Ect2, Rogdi, Ifngr2, Stmp1, Tom1l1, Snx9, D030028A08Rik, Hsp90ab1, Smagp, Gadd45a, Ube2w, Hotair, Pdxk-ps, Ugcg, Wiz, Add3, Pars2, Rgl2, Polh, Adam22, Uba7, Pdss2, Mta3, Gna12,
Tbc1d22b, Cic, Tmcc2, Tmem202, Cysltr1, Primpol, 4930509K18Rik, Phyhd1, Zfp280d, Nxpe4, Parp1, Soat2, Ahnak, B4galnt2, Gm13032, Desi2, Il1b, Tmx1, Tgif1, Plekho2, Eif4enif1, Mir30a
